# HP_ANGIOID_STREAKS

Organism: Homo sapiens
Source: MSigDB 2026.2.Hs, Human Phenotype Ontology

Angioid streaks. Irregular lines in the outer retina and Bruch membrane that are typically configured in a radiating fashion and emanate from the optic disc. Angioid streaks are crack-like dehiscences in abnormally thickened and calcified Bruch membrane, resulting in atrophy of the overlying retinal pigment epithelium. They may be associated with a number of endocrine, metabolic, and connective tissue abnormalities but can be idiopathic. They can be associated with neovascular complexes (choroid). [https://orcid.org/0000-0002-0736-9199, https://orcid.org/0000-0003-0986-4123, PMID:30844178]

Members (10):
ABCC6, GALNT3, XYLT1, GGCX, TNFRSF11B, ENPP1, PTEN, VKORC1, PIK3CA, XYLT2

Exact source: HP:0001102
